Organism: Candida albicans SC5314
Source: Gene Ontology annotations
Aspect: molecular function
Evidence codes: IBA biological aspect of ancestor; IEA electronic annotation

Genes annotated directly (3):
- CAALFM_C306970WA (signal recognition particle subunit): enables, IEA
- SRP54 (RNA-binding signal recognition particle subunit): enables, IBA
- CAALFM_C403930CA (RNA-binding signal recognition particle subunit): enables, IEA

GO term: endoplasmic reticulum signal sequence receptor activity
Binding to an endoplasmic reticulum signal peptide, a short stretch of amino acids found in a protein that acts as a signal to localize the protein to the endoplasmic reticulum.
Identifier: GO:0030942
Synonyms: ER signal peptide binding
Parent terms: is a signal sequence receptor activity
